# Epen_66, allen brain

Organism: Homo sapiens
Source: Human Reference Atlas ASCT+B tables
Organ: allen brain
References: Siletti, Kimberly et al. 2022. "Transcriptomic diversity of cell types across the adult human brain." bioRxiv. https://doi.org/10.1101/2022.10.12.511898; https://doi.org/10.1101/2022.10.12.511898

Gene markers (2):
AC018717.1, NTS

Located in: gray matter of hindbrain
